# nuclear thyroid hormone receptor binding (GO:0046966)

Organism: Mus musculus
Source: miEAA, GO Annotations indirect mature

microRNAs (71):
- mmu-miR-7b-5p
- mmu-miR-362-3p
- mmu-miR-129-5p
- mmu-miR-362-5p
- mmu-miR-1896
- mmu-miR-1264-3p
- mmu-miR-466m-5p
- mmu-miR-669p-5p
- mmu-miR-146a-5p
- mmu-miR-124-3p
- mmu-miR-129-1-3p
- mmu-miR-322-5p
- mmu-miR-3102-3p
- mmu-miR-697
- mmu-miR-466h-5p
- mmu-miR-1928
- mmu-miR-466i-3p
- mmu-miR-324-3p
- mmu-miR-3093-5p
- mmu-miR-669a-5p
- mmu-miR-503-5p
- mmu-miR-1907
- mmu-miR-669m-5p
- mmu-let-7b-5p
- mmu-miR-195a-5p
- mmu-miR-3473c
- mmu-miR-335-3p
- mmu-miR-15a-5p
- mmu-miR-9-5p
- mmu-miR-17-5p
- mmu-miR-3076-3p
- mmu-miR-5125
- mmu-miR-466o-3p
- mmu-miR-669l-5p
- mmu-miR-301b-3p
- mmu-miR-5101
- mmu-miR-3470a
- mmu-miR-758-3p
- mmu-miR-1192
- mmu-miR-544-5p
- mmu-miR-466f-3p
- mmu-miR-425-5p
- mmu-miR-30e-5p
- mmu-miR-1970
- mmu-miR-34b-5p
- mmu-miR-16-5p
- mmu-miR-223-3p
- mmu-miR-5112
- mmu-miR-129-2-3p
- mmu-miR-495-3p
- mmu-miR-669f-5p
- mmu-miR-340-5p
- mmu-miR-466j
- mmu-miR-669b-5p
- mmu-miR-221-3p
- mmu-miR-297a-5p
- mmu-miR-742-3p
- mmu-miR-3085-3p
- mmu-miR-24-3p
- mmu-miR-677-5p
- mmu-miR-3064-5p
- mmu-miR-15b-5p
- mmu-miR-599
- mmu-miR-222-3p
- mmu-miR-329-3p
- mmu-miR-1981-5p
- mmu-miR-497a-5p
- mmu-miR-466m-3p
- mmu-miR-1906
- mmu-miR-3110-5p
- mmu-miR-1971
